GO term: intraciliary transport particle B binding
Species: Xenopus tropicalis
Database: Gene Ontology annotations
Description: Binding to an intraciliary transport particle B (IFT B) complex.
Identifier: GO:0120170
Synonyms: intraciliary transport complex B binding; intraflagellar transport complex B binding; intraflagellar transport particle B binding
Parent terms: is a protein-containing complex binding
Aspect: molecular function
Evidence codes: IBA biological aspect of ancestor

Genes annotated directly (2):
- ift70a (intraflagellar transport 70a): enables, IBA
- ift56 (intraflagellar transport 56): enables, IBA
